# nemaline myopathy 9

Organism: Danio rerio
Source: Alliance of Genome Resources disease annotations
Evidence codes: IEA electronic annotation

A nemaline myopathy characterized by onset in early infancy of muscle weakness with variable severity that has material basis in homozygous or compound heterozygous mutation in the KLHL41 gene on chromosome 2q31.

Associated genes (2):
- klhl41a (kelch like family member 41a): implicated via orthology, IEA based on KLHL41 (Hsa)
- klhl41b (kelch like family member 41b): implicated via orthology, IEA based on KLHL41 (Hsa)

Identifier: DOID:0110929
Synonyms: NEM9
Parent terms: is a autosomal recessive disease; is a nemaline myopathy
